exocytosis
Caenorhabditis elegans, Gene Ontology annotations

A process of secretion by a cell that results in the release of intracellular molecules (e.g. hormones, matrix proteins) contained within a membrane-bounded vesicle. Exocytosis can occur either by full fusion, when the vesicle collapses into the plasma membrane, or by a kiss-and-run mechanism that involves the formation of a transient contact, a pore, between a granule (for example of chromaffin cells) and the plasma membrane. The latter process most of the time leads to only partial secretion of the granule content. Exocytosis begins with steps that prepare vesicles for fusion with the membrane (tethering and docking) and ends when molecules are secreted from the cell.

Identifier: GO:0006887
Synonyms: vesicle exocytosis
Parent terms: is a vesicle-mediated transport; is a secretion by cell
Child terms with annotated genes: regulated exocytosis (37); exocytic process (5); exosomal secretion (1)
Aspect: biological process
Evidence codes: IBA biological aspect of ancestor; IEA electronic annotation; TAS traceable author statement

Genes annotated directly (2):
- ida-1 (Receptor-type tyrosine-protein phosphatase-like ida-1): involved in, TAS PMID:11086294
- ric-4 (Synaptosomal-associated protein): involved in, IBA; IEA

Genes annotated directly: involved in, IBA (21):
vamp-8, syx-2, ddl-1, rab-11.2, sec-15, sec-10, unc-64, snap-29, scm-1, unc-31, rab-3, syx-4, ddl-2, rab-11.1, aex-6, rabr-1, rab-10, syx-3, tom-1, rab-8, aex-4

Genes annotated directly: involved in, IEA (4):
unc-10, exoc-8, unc-18, rbf-1

Genes annotated directly: involved in, IEA; IBA (5):
- exoc-7 (Exocyst complex component 7)
- sec-3 (Exocyst complex component 1)
- sec-5 (Exocyst complex component 2)
- sec-6 (Exocyst complex component 3)
- sec-8 (Exocyst complex component 4)

Further genes annotated to more specific terms (27):
C56C10.9, cla-1, cpx-1, DH11.5, dhhc-14, ify-1, mat-1, mfsd-6, pkc-1, rab-5, rab-6.1, rfip-2, ric-7, sep-1, snb-1, snpn-1, snt-1, snt-2, snt-3, snt-4, snt-5, snt-6, T27E4.1, unc-104, unc-13,
uncp-18, vha-5
